Organism: Homo sapiens
Source: Harmonizome dataset Kinase Library Tyrosine Kinome Atlas
Set type: kinase
Association: substrate-kinase associations from high-thorughput and low-thoroughput phosphoproteomics data
Measurement: protein expression by mass spectrometry

Genes (100):
MAGI1, LSM14B, ARHGEF15, FHOD1, TEX2, CSNK2A2, ZCCHC3, DAPP1, LILRB1, CHERP, ANKRD26, FHIT, PPBP, EXPH5, RABGAP1L, LANCL1, CYP19A1, ARAP3, PAFAH1B1, SMG8, ABCC2, VCP, CLEC12B, MCC, PDCD4,
LY6G6F, NYAP2, DPH6, PRMT3, LILRB2, LOC102725035, TWF1, PCYOX1, TRIM25, FBXO9, RRM1, GTF2E1, SIPA1L1, KAT2B, CHD2, LRBA, FCRL6, VPS28, UBE2E2, UBE2E1, UBE2E3, PTPRB, ARHGEF16, PLCL2, RALY,
COG3, ZNF512, F5, RGS14, TWF2, TCHP, CEACAM3, EIF3I, HDAC6, MS4A2, MAGED2, PILRA, DOK3, N4BP3, ARRDC3, GPR19, CKAP4, CD300LB, MTMR10, RFTN1, DNAJB4, PTPRA, AHCY, TRIP11, ZC3HAV1L,
SH3GLB1, SON, CHKA, RGS10, MTO1, SCAF8, IKZF3, DAB1, MTHFD1L, PTPRH, LY9, ZNF169, R3HCC1L, ASPM, THEMIS2, NACC1, SHANK2, PARD6B, ELP3, AP1B1, PTPRE, FCRL3, VPS35, TIMM44, VAV1

Gene set: LYN
LYN proto-oncogene, Src family tyrosine kinase. This gene encodes a tyrosine protein kinase, which maybe involved in the regulation of mast cell degranulation, and erythroid differentiation. Alternatively spliced transcript variants encoding different isoforms have been found for this gene. [provided by RefSeq, Jul 2011] (NCBI Entrez Gene Database, 4067)
